Organism: Homo sapiens
Source: Matrisome Project master list (Naba et al. 2012, PMID:22159717)

Members (44):
COL28A1 COL1A2 COL4A2 COL6A2 COL20A1 COL17A1 COL18A1 COL4A4 COL5A3 COL9A1 COL24A1 COL4A1 COL23A1 COL5A2 COL12A1 COL26A1 COL3A1 COL11A1 COL22A1 COL4A5 COL9A2 COL4A3 COL9A3 COL11A2 COL4A6
COL1A1 COL14A1 COL2A1 COL8A2 COL6A3 COL25A1 COL15A1 COL21A1 COL7A1 COL16A1 COL6A1 COL6A6 COL10A1 COL13A1 COL8A1 COL5A1 COL6A5 COL19A1 COL27A1

Category: Collagens
Parent terms: is a Core matrisome
